HOPS complex
Macaca mulatta, Gene Ontology annotations

A multimeric protein complex that associates with the vacuolar membrane, late endosomal (multivesicular body) and lysosomal membranes. HOPS is a tethering complex involved in vesicle fusion.

Identifier: GO:0030897
Parent terms: is a membrane protein complex; is a vesicle tethering complex
Child terms with annotated genes: vacuolar HOPS complex (2)
Aspect: cellular component
Evidence codes: IBA biological aspect of ancestor; IEA electronic annotation

Genes annotated directly (6):
- VPS41 (VPS41 subunit of HOPS complex): part of, IEA; IBA
- VPS11 (VPS11 core subunit of CORVET and HOPS complexes): part of, IEA; IBA
- VPS18 (VPS18 core subunit of CORVET and HOPS complexes): part of, IBA; IEA
- VPS39 (VPS39 subunit of HOPS complex): part of, IEA
- VPS16 (VPS16 core subunit of CORVET and HOPS complexes): part of, IEA; IBA
- VPS33A (VPS33A core subunit of CORVET and HOPS complexes): part of, IEA

Genes annotated directly: colocalizes with, IEA (5):
HOOK1, STX17, HOOK2, AKTIP, HOOK3
